GO term: phosphotransferase activity, for other substituted phosphate groups
Species: Gallus gallus
Database: Gene Ontology annotations
Description: Catalysis of the transfer of a substituted phosphate group, other than diphosphate or nucleotidyl residues, from one compound (donor) to a another (acceptor).
Identifier: GO:0016780
Parent terms: is a transferase activity, transferring phosphorus-containing groups
Child terms with annotated genes: ceramide phosphoethanolamine synthase activity (3); UDP-N-acetylglucosamine-dolichyl-phosphate N-acetylglucosaminephosphotransferase activity (1); UDP-N-acetylglucosamine-lysosomal-enzyme N-acetylglucosaminephosphotransferase activity (2); holo-[acyl-carrier-protein] synthase activity (1); CDP-alcohol phosphatidyltransferase activity (6); phosphatidyltransferase activity (2); sphingomyelin synthase activity (2); 1-alkenyl-2-acylglycerol choline phosphotransferase activity (1); ceramide cholinephosphotransferase activity (2); mannose-ethanolamine phosphotransferase activity (3); L-serine-phosphatidylethanolamine phosphatidyltransferase activity (2); L-serine-phosphatidylcholine phosphatidyltransferase activity (1)
Aspect: molecular function
Evidence codes: IBA biological aspect of ancestor; IEA electronic annotation

Genes annotated directly (1):
- LOC121108177 (fukutin related protein): enables, IBA; IEA

Genes annotated directly: enables, IEA (12):
- SELENOI2 (selenoprotein I 2)
- FKTN (fukutin)
- SELENOI (selenoprotein I)
- SGMS2 (sphingomyelin synthase 2)
- SAMD8 (sterile alpha motif domain containing 8)
- A0A8V0X6Q3
- DPAGT1 (dolichyl-phosphate N-acetylglucosaminephosphotransferase 1)
- LOC100859906 (CDP-diacylglycerol--serine O-phosphatidyltransferase-like)
- CRLS1 (cardiolipin synthase 1)
- CEPT1 (choline/ethanolamine phosphotransferase 1)
- SGMS1 (sphingomyelin synthase 1)
- CHPT1 (choline phosphotransferase 1)

Further genes annotated to more specific terms (8):
- PGS1 (phosphatidylglycerophosphate synthase 1)
- GNPTAB (N-acetylglucosamine-1-phosphate transferase alpha and beta subunits)
- PIGN (phosphatidylinositol glycan anchor biosynthesis class N)
- PIGO (phosphatidylinositol glycan anchor biosynthesis class O)
- PTDSS1 (phosphatidylserine synthase 1)
- AASDHPPT (aminoadipate-semialdehyde dehydrogenase-phosphopantetheinyl transferase)
- PTDSS2 (phosphatidylserine synthase 2)
- PIGG (phosphatidylinositol glycan anchor biosynthesis class G)
